Gene list: liver cancer
Species: Homo sapiens
Database: Harmonizome dataset DISEASES Text-mining Gene-Disease Association Evidence Scores
Description: A gastrointestinal system cancer that is located_in the liver. (Human Disease Ontology, DOID_3571)
Set type: disease
Association: gene-disease associations from automated text-mining of biomedical literature
Measurement: association by text-mining

Genes (1801):
AFP TP53 GPC3 ALB F2 CASP3 AKT1 BAX CCND1 PCNA GOT2 CYP1A1 GOT1 STAT3 GSTA1 CDH1 GSTA4 BIRC5 GSTA2 GSTA3 GGT1 TAT IGF2 AHR HBE1
MTOR MMP2 SHC3 MET IFNA1 TNFSF10 ALPG ALPP ALPL MMP9 VEGFA CDKN1A MAT1A JUN TERT KRAS BCL2L1 PROM1 CASP8 ANXA5 CCL15 MAT2A TGFB1 KRT19 ZHX2
HRAS GNMT CASP9 GLUL TF CD81 KRT7 PSMD10 CYP2E1 IFNL3 CTNNB1 CD34 CDKN2A INS FN1 CD4 PTEN ASGR2 ASGR1 TNF IL6 CCNB1 HIF1A DLC1 ELANE
PTGS2 FTL HK1 FOXM1 PARP1 FOS FTH1 RASSF1 EGFR LAPTM4B RGN SPP1 ABCB1 HNF4A XIAP CD44 CDK4 COL18A1 CDK2 FASLG GGT2P GSTP1 CYP1A2 CYP2B6 SMUG1
HNF1A HFE HSPA4 FAH STARD13 CAT DNTT BSG PPARA MYC EPCAM SOD2 MDM2 IL2 PNMT PPARG ODC1 NR1H4 GOLPH3 CDK1 NQO1 ARNT PPIG KRT8 BECN1
IGF2R PNPLA3 G6PC1 CDH2 SRC KRT18 SLCO1B3 GPX1 MAPK8 IGF1R KLF6 PLAU HDGF BCL2 HPSE NR3C1 KDR DLGAP5 ABCC3 HPR IGF1 AKR1B10 PKM INSR COPS5
HTATIP2 STAT1 GSTM1 HP NR1I3 GPX4 GAPDH SMAD3 URGCP TM4SF5 RAF1 GPX5 FGF2 H3-7 HAMP FZD7 MAGEC2 SERPINA1 GLB1 ESR1 H3-3B H3-3A ASS1 DNMT3B DNMT1
CYP3A4 RPS6KB1 HDAC9 IQGAP2 ABCG2 ABCB4 PEG10 SREBF1 EIF2AK3 FOXP3 SLC10A1 THY1 MTDH HK2 NCAM1 DNAH8 NOTCH1 SMAD2 PPAT HDAC1 CDC25C ABCC2 MGAT5 ARHGAP18 IRS1
EPHX1 FASN ALDH3A1 ANGPT2 MIR221 IFNAR2 IFNA2 LAMTOR5 CCNG1 XRCC1 OAZ3 AXIN1 MIR146A NBPF10 EZH2 AR MIR21 CPS1 NR1I2 SKP2 HLA-A GLI1 TSPO SERPINA7 ICAM1
SERPINB1 HPX CSN1S1 APOA1 GSTM2 FLT1 UGT1A9 DDIT3 DECR1 TTR SMAD4 ACTB CRYZ HBA2 ACTG1 UGT1A7 DKK1 HBA1 CLDN1 TIMP2 COMMD7 SALL4 CD86 PLK1 PKLR
NFE2L2 APOB DLK1 MAGEA3 MICA POLR2E HGF RXRA VWCE ARG1 HLA-C NRAS OCM2 SULF1 ARHGAP1 CALM1 SIRT1 ATG5 TNFAIP2 FGFR4 ALDOB SULF2 IGHV3-30 CALM3 CALM2
NANOG AIFM1 NFKBIA EIF4EBP1 CDH17 MIR214 RUNX3 KLRK1 CDC25A OCM CDKN1B SMAD7 TNFRSF10B UGT1A1 MAT2B FGL1 DDX21 YAP1 CD80 RNASEH2A MMP7 SMYD3 KRT20 IL1B HMGCR
AKR1B1 SOCS1 FADD TIMP1 BCHE GSTT4 GSTT1 LDLR SEBOX CLDN7 SST ENGASE HMOX1 CDC42 ANXA2 UCKL1 PTPRE HSP90AA1 PDCD4 BIRC2 ABCB11 GOLM1 PTPN11 CDK14 ARID2
JAK1 UCK1 ACOX1 CP CLTC CIP2A TFRC UGT1A4 CTSD MACC1 FGF19 FUT8 REG3A MAPK3 IGFBP3 IGFBP1 SERPINC1 CHD1L BCL2L11 GFER MDK TXN FGF1 OTC CXCL8
SLC5A5 UGT1A3 TYMP SOCS3 SP1 PLPP5 UGT1A5 STMN1 SERPINB3 TYMS CLDN10 ALDH2 NR0B2 EGR1 GADD45A MGAT3 CDKN1C AHSG YY1AP1 PLG CAV1 HLA-B CBX4 UCK2 CYP2A6
BHMT CD68 MIR222 HPGDS CEACAM1 SLC35A2 SFRP1 RAC1 RUVBL2 CFH ETS1 H2AX SRF SLC2A1 B3GAT2 RB1 AZIN1 TLR3 ASPH ABCC4 GABRE LEP NCOA5 RAC3 MTTP
SCD GCG CRP HSP90B1 GPR148 LECT2 GZMB CSF2 GSK3B TLR4 ERN1 CHGA NDRG2 HAVCR1 CAD LIN28B SNN NCK1 EPHA2 EEF1A1 DDB1 RASSF5 ERBB2 ATG7 TWIST1
F8 TOP1 MCM3 MTA1 TNS1 CTSB DIABLO PXN JAK2 PRDX5 POR TDO2 CDK6 LPA CYP7A1 MUC1 MAPK9 TCP10L SNAI1 UGT1A10 CCNE1 UGT1A8 CXCL12 GSR FHIT
ZNF689 RPS6 CORO1C CREB1 ESM1 SLC22A1 MMP14 MIR96 TICAM2 TGFBR2 CYP1B1 TCN1 SERPINA4 MMP1 HMGB1 ELAVL1 KEAP1 PTPN12 G6PD ECHS1 KIF1B ITGB1 NT5E CXCL17 PTPA
RNGTT TFCP2 PTPRD ALPI ATF4 HPD ZEB2 AURKB UBD MIRLET7C SOS1 CRYL1 CLEC3A JAG1 PHB1 CLEC2B CHEK1 DHRS2 CPB1 CENPA HDAC3 BIRC3 ZEB1 ADRA1D SLCO2B1
CCN2 ATM STAT2 BMI1 CADM1 SLCO1B1 FTO PEMT SRY MCM7 CD24 MIR130B CCT3 CLEC10A CTTN TGFBR1 UGT1A6 ENPP2 DKK4 MAGEA1 ABCC1 CREB3L3 CXCR4 IL10 GAGE12I
MIR17 MIR223 VPS35L PIM3 DEPDC5 KLF8 DPYD CD83 TFR2 HEPN1 TNFRSF6B GCLM HCCS ATF6 ANGPTL4 MDH1 NFIC GADD45B MGMT CD82 HSPA1B HSPA9 HLA-DPA1 EGFL7 ENO1
SH2D4A CXCL10 FST F3 IGF2BP3 AKR1A1 WNT3A PGRMC1 EIF5A2 DNMT3A ING3 ERAS TIPE2 S100A4 ALDOA NFIA MMP10 MGAT4A TOP2B MNT PYGB NDUFA9 H2AC20 H2AC18 H2AC19
SQSTM1 FGFR2 PYGL GAGE1 RIGI HSPA1A MDH2 CDC6 PLP2 YBX3 OCLN NFIB CDKN3 LDHA STARD7 TMBIM4 KLF17 SCARA5 TRIM33 MIA2 CCND2 EIF2S1 FOXO1 COASY LGALS1
ID1 PRKAR1A CSNK2B PAK1 NDRG1 MANEA JUND VEGFC MAP2K7 ACP3 BNIP3 PRF1 SCARB1 NFIX H1-0 TSPY1 CDK20 CDC25B GOT1L1 CLIP2 PYGM PEBP1 E2F3 BIRC7 ZSCAN32
IQGAP1 EIF5A CES1 IGDCC4 ITGA2 YY1 RBP1 TRIM44 FGFR1 SSTR2 SSX1 CISH ADAM17 IFNAR1 JTB CCNA2 BTRC OXCT2 ACTBL2 LGALS4 PGK1 ANXA1 TNFRSF10A APOE GRB2
XRCC6 CAPNS1 CYB5A EFNA1 MIEN1 ABCB6 ATIC PKN1 PIK3CA MTSS1 SDC2 SND1 MAP4 RPLP0 ISG20 SERPINE1 ST6GAL1 MAL2 SGF29 E2F1 IRF9 ITIH4 TGFA WEE1 RTF1
TXNRD1 AREG TOP3A DACT2 TRIM24 PTCH1 MCM2 FOSB GJB1 GUSB B3GAT1 ZNF267 LASP1 XPO4 CFLAR PDIA3 TAGLN SAV1 TSPY3 TSPY10 TEP1 ANGPT1 SMARCA2 E2F8 CDSN
MGAT4B MAPK14 GZMA MLH1 ACTR1B SOX2 TNFSF9 CYP2C9 HIVEP3 PRAP1 RELA MAFG TNFRSF1A CCR6 TM4SF4 PLK2 DEDD2 CNN1 HINT2 CDK5RAP3 IRF1 GTSE1 FBLL1 HNRNPK FOXA3
IL4 RAB15 ROCK1 H4C13 H4C16 FOXA1 XAF1 ETS2 GHR FNDC3B NOTCH4 MT1G ALDH3B2 HEPACAM EZR MMP3 AGT MGAM CABIN1 SPINK1 MOGS NME2 MPZL1 MTHFR P4HB
VIM ZBTB7A CDK7 CDHR2 SARNP TFAP4 ISG15 PINX1 PPP1R12A GMDS VNN3P IFI27 KMT2B ABLIM2 OR5I1 KLHL22 SPINT2 CCL2 RNF169 FBXW7 GADD45G KAT2B CEBPD SALL3 GCLC
APOBEC3B CARD17P CASP2 JUNB PIM2 ENSA ST6GAL2 CCL20 FURIN CYTH3 DUSP28 DUSP21 LIN28A CHP2 RBP5 FAM9C APOA2 RPL36A FHIP2B ARHGEF39 MSGN1 ASB4 PNLIPRP3 WWOX DKK3
TFPI PLK4 SMAD6 RCHY1 ITGA6 CD69 IL18 NUAK1 SHBG LGALS3BP AKT2 PTTG1 CD40 MIB1 REL RIDA FTCD EPO ACSL4 ZFHX3 SERPINA6 WNT1 MIR15B ABL2 SHH
NEK6 MIR145 DEPTOR MT1M GJA1 GDF2 CALR C3 MAP2K1 RBMS1 ATP6V0C TFDP2 PPIA DICER1 ADH4 YBX1 ITGAV LYPD4 GBA1LP AIFM3 MIR4273 TRIM35 HINT3 ZBTB11 SERTAD2
FAM43B SPDYA CEP83 UPRT CCR1 HNRNPC ENO2 TIMP3 VDAC3 TAP1 MVP MRM3 PLA2G1B ITGA5 CTRL MKI67 FOXA2 H2AC8 H2AC4 SCD5 EFNB2 STAM PTPN3 POLI CYP3A7
WIF1 EHHADH ERCC2 ZDHHC2 TYRO3 LATS1 CTLA4 SERPINF2 MIR183 GCK ALDH3B1 CXCL6 ARID1A MSH2 SMC4 LGALS3 BMP4 DDX19B SPRY2 HSF1 CDO1 LGALS7 ATR CYP2D6 PSMB4
CCL5 IL24 NPM1 MIR210 ATF5 CD151 WNT10B TOP2A MYD88 TAX1BP1 NECTIN2 UBE4B NTS ACOX2 MAPRE1 C19orf48P STK11 MYRIP PRB4 FAM133A TPI1 HNRNPA2B1 MIF AKR1C2 OGG1
CTAG2 CTSS CHKA MMP13 DVL2 ADH5 S100A11 ACLY PFKFB2 MATN2 NKX2-8 TIAM1 AXL TAGLN2 GABARAP ROCK1P1 ANXA10 EIF3I MZF1 ZNF24 PPP1CA MTF1 BTBD7 WNT3 FBP1
GTF2B HNRNPDL AGO2 BTG2 NLK RSU1 LAPTM4A DTYMK DIO3 XRCC3 GPT2 CLIC1 CYP2D7 HTRA2 LPO OPN5 ONECUT1 CREB3 LPCAT3 IRS2 TIPRL KIF14 CTPS2 FGL2 MAP2
NPY1R CELF1 OPN3 UGT2B7 PRDX2 DEFB106B TNRC6B SPRY1 HSPA5 CASR CKAP4 EPHB4 ADH1B ENTPD2 CCDC25 CDC20B SPRTN CD40LG IDH2 SIX1 PLA2G12B FZD1 ACSS2 RBMY1A1 LOX
H4C3 H4C2 H4C1 H4C6 H4C5 H4C4 H4C12 H4C11 H4C9 H4C8 H4C15 PBK TPX2 H4C14 SLC25A13 ACSS1 RARA GLYATL2 CPQ LRG1 PGF TNS2 ATP2C1 SREBF2 FGF21
NUCLEOLIN ADAM10 B2M SLC25A1 ERP29 ATP5IF1 IL6ST SLC40A1 CYP2F1 IGKV3-20 SOCS6 MDM4 SLC2A2 GLOD4 SLC22A7 CLIP1 MAGEC1 HINT1 TRADD NEK2 SDC1 DDR1 RPS5 FBL BLVRB
PFKFB3 THRA CYP4B1 MICB AKR1C1 SRSF1 AXIN2 KTN1 KLF10 PCK2 RPS15A SRSF3 ARHGDIA PAOX BUB1B DCN FLT3 PALMD MCTP1 NDC80 DCXR NIN ANXA7 SSTR3 GDF15
GSTM3 BIN3 CLDN4 TBP ZNF177 RFC4 HDAC2 LIMS3 CSRP1 ITGB8 SERPINB6 CDH13 B4GALT5 RNASE1 CAMK1 REG1B CENPF PER2 EPHA7 EEF1A1P6 BACC1 FDFT1 ARF6 TOX GLYAT
OPTN OR4F29 CXCR3 TROAP MIR22 PCK1 TSPYL2 PREX2 TYK2 PFAS MIR192 TLN1 IL1A ROMO1 AKIRIN2 MAGEE1 APOC3 RAPH1 EIF4E DDX3X MIR26B FSTL3 ATF3 ADK XBP1
MX1 PFKM SATB1 GAL3ST1 XPO1 SETD4 STMN2 MPIG6B PPIB CDKN2B POPDC1 GSS ILK EBAG9 SERPINA5 CCNC MT1F PRDX3 PANK3 CREB3L4 IL2RA VASH2 BAMBI UGT2B4 EEF1A2
SFRP2 BNIP1 PPA1 MT1A CSE1L RACK1 CCN4 RAC2 OSGIN1 PAK4 S100A6 DAB2 API5 CDC37 PTGR1 SMARCAD1 ABLIM3 CCDC158 PRDX1 SRM ZNF79 APC MIR93 IFT88 PSMG2
ALG1L1P TMEM82 SYP LY6E DDX5 LEPR ATAD2 GALNT14 HNRNPAB TERF1 RFX1 CYP2C19 TSPO2 CNIH4 NOX4 ANAPC1 PRKDC RARB CAPN2 ENTREP3 USP18 HDAC4 YWHAB HPRT1 ZG16
GC USF1 PTGER4 TNFRSF18 PSMC6 THBD TRIB2 SMR3B AICDA ASH1L MOGAT1 SSTR5 HGFAC PPT2 TRIM14 MAP1LC3B LRRC1 AQP8 TWIST2 IRF2 TLR2 DNAJB1 STK26 YOD1 GLI2
ASL SLCO1C1 NDUFA13 TCP10L3 PPARD TSN WT1 PDCD1 ABCC13 UBE2S NRSN2 YTHDC2 CCNG2 ERVW-1 FADS2 TRIM58 TFPI2 BICC1 APOBEC3G XRCC5 CRY1 FHL2 ALDH1L1 BID VDR
TXNDC5 HSPD1 NME1-NME2 HSPA8 INTS3 B4GALNT1 M6PR PLPBP LCN2 TCEA2 HMGA2 PSMC3 NOTCH3 ADAR GNAO1 PTHLH ADA C1QBP PRPF19 UNG SLCO4A1 ITGA1 PAGE1 CDC20 MBD2
ST3GAL3 OXCT1 VCAM1 RCOR3 VMP1 ARB2A GPT ASNS GDA EPHB3 APOA4 NAT2 KISS1 H2BC26 NOTCH2 BAG3 CXCL5 NAA10 GLS2 SULT2B1 H2BC18 JAM2 PCYT1A CCR5 CYP4X1
ARL16 SETD1A PROX1 GPRC5A H2BC5 H2BC1 H2BC9 FAXDC2 APAF1 SLC39A14 CYLD DPP4 CCL13 CD46 LPAR1 LRRC28 ZNF484 ANG RASL10B KLHL35 POLR2K TCN2 MIR10B PLAG1 CCND3
RPS27A THEM4 CPT1A TLR9 MECOM ANGPTL3 SENP6 LIPE IGFBP7 FUT6 RYK VWF ATP7B RND3 IGF2BP1 RPL36AL HIC1 SGTB RET SEC62 MIR25 SNAI2 CREBBP PLEKHF2 OAZ1
PRRC2A PLSCR1 CUX1 MAGEB1 PIWIL1 DCK ANK1 SLC25A20 TBX3 ERCC1 GMPS LSM12 H2BC7 H2BC4 PDGFC MIR203A LYVE1 TJP1 CEACAM6 DEK MST1 SLC16A3 PRKN TDRD5 MRE11
SULT1A4 SOX4 CTPS1 GPI BCORL1 EPAS1 KIF15 PDGFRB TP53INP1 ACOT12 LARP1 MIR185 XPC GPD1 RHAG MBTPS1 PTPN1 CASP7 NELFE HAS1 ALLC DAB2IP CXXC4 FDPS RPL24
HSPB1 ARG2 DES SHTN1 DPAGT1 SPMAP2 POTEI BAGE2 ING1 LMNB1 MIR98 OAT SCP2 CD276 UBE2H GEMIN4 CPB2 SOCS2 LCK SMARCA4 CUL1 HOXA13 GTF2H1 ENTPD5 EDIL3
E4F1 MAP3K2 ROCK2 ITGB4 PDGFB COPA MAP3K5 POLR2C AK5 CBR1 PLIN2 MRI1 RAB5A VCP THBS1 SPHK1 RPS6KA3 CDX2 HDLBP ENG FRMD1 LSM10 PAH BUB3 TLE1
BRMS1 CKS2 HEATR6 ALDH6A1 TIE1 BRMS1L SCGB1A1 TIGAR CKS1B GFUS IFNB1 BASP1 PLCG1 MAPT FOXP2 MFN2 NFYA SAA4 SIAH1 PNP PRSS22 CA3 CRY2 FUT2 DUSP1
AMACR PSMD12 PIDD1 CLEC4M SYT13 NKX2-1 TNFRSF12A LPAR3 HMGB2 CYP4A22 OTUD7B NHERF1 FSCN1 SIRT3 PLCH2 SDS NCR3 SSX5 ERGIC2 NEDD9 MIR95 PRPS2 TCIM ACSL5 CDON
SMPD1 GGH PPP1R13L RECK NAP1L5 SLC27A3 SMS LDHB BAAT CCL4 CPD IMP3 RAD23B SLC31A1 CYP4F3 KDM1A FCRLB DLEC1 ERLIN2 AMBP THPO FABP1 TRMT9B DMRTA1 SMURF1
CCR2 RHOU PTGES CDCA7L CTDSP1 PCLAF DOHH ABCE1 NID2 TRIM37 CDH5 TEAD4 HERPUD1 IL7R SLC25A51 TMEM9 ATG4D SULT1A1 PTMS TALDO1 SERPINI1 IFNA5 MARS1 LOC102724852 NPAS2
HBEGF NPRL2 HPN CDAN1 RPS10 TM6SF1 IL10RB EPHA6 KIFC1 RBKS EFNA4 ITIH2 CASP4 VASH1 BCL9 AEN AKR1C4 AHRR MAPK1 CCN1 ATP5PB LAP3 STARD8 CDS2 CEBPB
EAF2 VHL AGO1 DCTN2 SFN HMGA1 LYZ GNA15 TCF4 NAAA PYM1 MIR9-1HG NR5A1 BTC VPS4B PAPSS1 ALOX5 DUSP9 CCL21 PRL RHBDD1 ZKSCAN7 APOBEC3A SPTA1 CXCL1
PDS5B MARVELD2 UACA PLAT TPTE2 HSPB6 GLYATL1 SYAP1 GNG10 THOC1 ALDH3A2 CTSL ILDR2 TP53I11 TRIM22 MAPK11 SGTA SNORA29 SIRPA GCNT3 HAL TTLL5 AKT3 PRPS1L1 ADSL
TUBA1C CYP51A1 SIRT6 GGCX PAGE5 PRKACA DNER CYREN SAR1B PRKCA RNF167 AGR2 MC1R PCSK1 ATP6V0D2 IGHD3-10 FUT4 ABLIM1 SLC67A1 KRT83 ADGRV1 NUMBL SMC2 PAX7 TBXT
RENBP PSMC5 DYNC1I1 RAB6B TGOLN2 MTAP DAPP1 PRDM2 RARS1 LRP6 TUSC1 PTPRK KIR2DL3 HPGD SON ALDH1A3 CD163 PBLD MRPL3 RRM2 AMFR CCNE2 ARNT2 ERGIC3 SORBS3
DKK2 REG1A CSTA FUBP1 TBL3 EPHB6 EMP2 MIR191 KREMEN1 TSG101 BMX ABCC5 SPOCK1 SAT1 CTBP1 CCKBR MAGEB2 SAA1 CLVS1 MCM9 NUP54 CBLB LOXL2 LMCD1 ZNF135
SSTR1 SFRP5 ABCA1 LIG1 GSK3A UBTF ZC3H13 MOB1B EIF3G GLIPR2 OAZ2 SYK PERP SLC16A4 PPP2CA SCRIB FAT1 TRPC4AP GPC4 NAP1L1 CLDN5 PCSK9 PGR NKD1 SDHAF2
CITED1 PTCRA COG1 MSH4 SMARCB1 DTX1 NR2F6 DNPH1 CAPRIN2 CERT1 HNF1B FOXG1 RBBP9 IGHV4-39 NUDT1 NLE1 FAU APPL1 MTO1 SPOP FANCL CEP104 STK10 PLAGL2 FOSL1
TRPV4 SLC6A6 CPM AGAP2 CNTFR STK3 HADHB SCGB1D1 NBPF1 TRPV3 SQLE NPRL3 DPEP1 FZD2 ULBP1 IHH PKP2 NPAT AMER1 CELSR3 NT5C2 ATP6V0A1 SMC1A MINK1 SHB
ATP6V1B1 DGAT1 MLANA TRPV2 CYP4F2 TMEM51 DAD1 PANK1 COX4I1 MRS2 HHIP BCL11B PLAGL1 PTPN13 COX8A CD99 DYNC1I2 MC2R SCAF4 SARS1 H1-6 TRAF2 SHCBP1 NOP53 FOXP1
RIT1
